# morphogenesis of an endothelium

Organism: Homo sapiens
Source: Harmonizome dataset GO Biological Process Annotations 2015
Set type: biological process

The process in which the anatomical structure of an endothelium is generated and organized. Endothelium refers to the layer of cells lining blood vessels, lymphatics, the heart, and serous cavities, and is derived from bone marrow or mesoderm. Corneal endothelium is a special case, derived from neural crest cells. (Gene Ontology, GO_0003159)

Genes (8):
BMP4 RBPJ CSNK2B CCM2 CTNNB1 ACVRL1 PRKD2 DLL4

Link: http://amigo.geneontology.org/amigo/term/GO:0003159
